Organism: Homo sapiens
Source: Harmonizome dataset GeneRIF Biological Term Annotations
Set type: biological term
Association: gene-biological term associations from literature-supported statements describing functions of genes
Measurement: association by literature curation

Genes (14):
FLT4, FOXC2, FOXO3, GATA2, GJC2, HGF, IL6, ITGA9, KDR, KIF11, MET, RORC, VEGFC, VEGFD

Set: lymphedema
